# thyroid gland carcinoma

Organism: Homo sapiens
Source: Alliance of Genome Resources disease annotations
Evidence codes: IDA direct assay; IEP expression pattern

A thyroid gland cancer that has material basis in epithelial cells.

Associated genes (14):
- ATP6V0C (ATPase H+ transporting V0 subunit c): implicated, IDA PMID:30884810
- CD34 (CD34 molecule): marker, IEP PMID:32626543
- CD93 (CD93 molecule): marker, IEP PMID:32626543
- CDH5 (cadherin 5): marker, IEP PMID:32626543
- EMCN (endomucin): marker, IEP PMID:32626543
- FLT1 (fms related receptor tyrosine kinase 1): marker, IEP PMID:32626543
- FLT4 (fms related receptor tyrosine kinase 4): marker, IEP PMID:32626543
- KDR (kinase insert domain receptor): marker, IEP PMID:32626543
- MIR181B1 (microRNA 181b-1): marker, IEP PMID:16728577
- MIR221 (microRNA 221): marker, IEP PMID:16728577
- MIR222 (microRNA 222): marker, IEP PMID:16728577
- MYCBP2 (MYC binding protein 2): marker, IEP PMID:36582246
- PTPRB (protein tyrosine phosphatase receptor type B): marker, IEP PMID:32626543
- ROBO4 (roundabout guidance receptor 4): marker, IEP PMID:32626543

Further genes annotated to more specific terms (37):
- ATM (ATM serine/threonine kinase)
- BRAF (B-Raf proto-oncogene, serine/threonine kinase)
- BRD4 (bromodomain containing 4)
- CAMK2N1 (calcium/calmodulin dependent protein kinase II inhibitor 1)
- CAT (catalase)
- CBX7 (chromobox 7)
- CCND1 (cyclin D1)
- CDH1 (cadherin 1)
- CTNNB1 (catenin beta 1)
- FOXE1 (forkhead box E1)
- HABP2 (hyaluronan binding protein 2)
- HRAS (HRas proto-oncogene, GTPase)
- KMT2D (lysine methyltransferase 2D)
- LEF1 (lymphoid enhancer binding factor 1)
- MINPP1 (multiple inositol-polyphosphate phosphatase 1)
- MIR21 (microRNA 21)
- MYC (MYC proto-oncogene, bHLH transcription factor)
- NDUFA13 (NADH:ubiquinone oxidoreductase subunit A13)
- NKX2-1 (NK2 homeobox 1)
- NRAS (NRAS proto-oncogene, GTPase)
- PLAU (plasminogen activator, urokinase)
- PRKAR1A (protein kinase cAMP-dependent type I regulatory subunit alpha)
- PRLR (prolactin receptor)
- PSMB9 (proteasome 20S subunit beta 9)
- PTEN (phosphatase and tensin homolog)
- RAP1GAP (RAP1 GTPase activating protein)
- RET (ret proto-oncogene)
- RRS1 (regulator of ribosome synthesis 1)
- RUNX3 (RUNX family transcription factor 3)
- RXRG (retinoid X receptor gamma)
- SRGAP1 (SLIT-ROBO Rho GTPase activating protein 1)
- THRB (thyroid hormone receptor beta)
- TIMM44 (translocase of inner mitochondrial membrane 44)
- TP53 (tumor protein p53)
- TPM3 (tropomyosin 3)
- WDR3 (WD repeat domain 3)
- XRCC1 (X-ray repair cross complementing 1)

Identifier: DOID:3963
Synonyms: thyroid carcinoma; thyroid carcinomas; thyroid head and neck cancer
Parent terms: is a thyroid cancer; is a carcinoma
Child terms with annotated genes: anaplastic thyroid carcinoma (2); thyroid gland adenocarcinoma (34); medullary thyroid carcinoma (2)
